Organism: Homo sapiens
Source: miEAA, NPInter mature

microRNAs (1):
hsa-miR-106a-3p

microRNA set: RP11-358L4.1
